# mitotic sister chromatid cohesion

Organism: Macaca mulatta
Source: Gene Ontology annotations
Aspect: biological process
Evidence codes: IBA biological aspect of ancestor; IEA electronic annotation

The cell cycle process in which the sister chromatids of a replicated chromosome are joined along the entire length of the chromosome, from their formation in S phase through metaphase during a mitotic cell cycle. This cohesion cycle is critical for high fidelity chromosome transmission.

Genes annotated directly (6):
- CDCA5 (cell division cycle associated 5): involved in, IBA; IEA
- PDS5B (PDS5 cohesin associated factor B): involved in, IEA; IBA
- ESCO1 (establishment of sister chromatid cohesion N-acetyltransferase 1): involved in, IBA
- PDS5A (PDS5 cohesin associated factor A): involved in, IEA; IBA
- ESCO2 (establishment of sister chromatid cohesion N-acetyltransferase 2): involved in, IBA
- SMC3 (structural maintenance of chromosomes 3): involved in, IBA

Genes annotated directly: involved in, IEA (7):
CHTF8, CITED1, DSCC1, HASPIN, MAU2, NIPBL, POGZ

Further genes annotated to more specific terms (5):
- SGO1 (shugoshin 1)
- RB1 (RB transcriptional corepressor 1)
- NAA50 (N-alpha-acetyltransferase 50, NatE catalytic subunit)
- BOD1 (biorientation of chromosomes in cell division 1)
- SGO2 (shugoshin 2)

Identifier: GO:0007064
Parent terms: is a sister chromatid cohesion
Child terms with annotated genes: establishment of mitotic sister chromatid cohesion (2); maintenance of mitotic sister chromatid cohesion (4); mitotic sister chromatid cohesion, centromeric (4)
